ZNF781 (zinc finger protein 781 (pseudogene))
Homo sapiens, ChEA3 tissue library, osteoblast

Content: genes co-expressed with the factor in samples of this tissue

Co-expressed genes (300):
LPAR6, EFCAB13, RNF217, TRIM13, ZNF235, ATF2, DCAF10, KCNT2, LRIG3, TTC14, VPS50, B3GALNT2, ZNF33A, CATSPERE, VMP1, ZNF436, N4BP2L2, SEPSECS, PCMTD1, ZMYM5, COG2, RAB33B, ATM, WASHC4, KRABD2,
IARS1, MIA2, BBOX1, PCDHGA10, SMAD4, SCYL3, RB1CC1, SAYSD1, ZNF181, WDR11, LAMB1, RFTN2, RAB11FIP1P1, DYM, ZBTB10, FBXL4, ZNF322, LENG9, TANK, SNRK, ZNF33B, YPEL2, OSBPL10, ZNF624, RESF1,
CALCRL, FAM135A, ZMYM2, CDC42BPA, BTBD8, WDR5B, EPS15, C2orf42, ZNF140, KLHDC1, FAM185A, OTULIN, ACAP2, RP11-439M15.1, CAPN7, C19orf12, RP11-64D22.1, FSBP, JMY, TBC1D12, VPS8, POLR2M, CARF, TBL1XR1, PLG,
LMCD1, KLHDC2, TTC39B, ZSCAN31, GLT8D2, CDK13, HECTD2, TMEM106B, SNX13, RALGAPA1, BBS12, COG3, MIER1, ATAD2B, APPBP2, SLC35A5, RP11-1023L17.1, PMS1, DSE, ANKAR, ZSCAN23, OMA1, POFUT3, PTEN, PLXDC2,
TRIM4, HELZ, PGBD2, USP45, NUDT4, UVRAG, ZNF780B, MPDZ, RBM45, ZNF529, EXOSC6, CLDN18, ASB8, MPZL1, SNX14, JMJD1C, RRAGB, ARHGAP5, PTPN4, FEM1B, ZNF91, ELF2, LONRF1, DMRTA1, DNAJB14,
PCDHB10, IFNW1, PCDHB11, PDGFRB, CLIP4, EPC1, OLFML2B, SHPRH, ZNF737, ZZZ3, ZRANB1, RBM14-RBM4, TRPM7, MATCAP2, C6orf120, PSEN1, BRWD1, SLC35F5, H2AC6, HBP1, ARMC8, ZNF613, RNF41, OXR1, STK17B,
ICE2, SLC25A12, ZNF638, ZNF836, SPG11, EXOC4, MARCKSL1P1, CDH11, SRGAP2C, PTPN13, FRS2, B3GAT1, ZNF776, POLI, INVS, FAT4, TOGARAM1, DAPK1, ZBTB37, TCP11L2, RP11-317B17.4, CPLANE1, ATE1, VMAC, SPAST,
FBXO3, ZKSCAN7, ZNF226, RMDN2, FMO5, ATAD1, ARHGAP10, RBM39, ECPAS, RGL1, HIPK3, PARGP1, FBXO25, RRN3P1, NTN3, TTC17, ZNF420, PFKFB2, CD160, RNF180, SWT1, BLTP1, NAA30, ZNF417, AP000654.5,
TBCK, PCMTD2, ZNF197, MYCBP2, RP11-403I13.4, ZNF566, LRATD2, ZNF484, PRSS23, ZNF227, PLSCR4, SLC30A7, GPC6, RNF13, EPN3, CSNK1G3, MBTD1, NKAPP1, RCBTB2, DMXL1, ATF6, CTNNB1, ZCCHC7, ZNF623, IRF2BP2,
AC092881.1, DDR2, THA1P, CHD9, TAS2R14, ZNF18, INPP4A, FBXO36, CDYL, ANKRD10, BEND6, RBM48, ZNF84, RAB11FIP1, DCAF17, SKIC3, HECA, ZNF549, TUBE1, ANKRD36, FZD5, ZNF570, SLC9D1, KLHL24, DTD2,
GOLGA2P11, MDH1B, AKAP10, LDHAL6A, GGNBP1, FAR2P2, THADA, LARS1, RP11-337A23.5, SPMIP2, TPD52L1, DAAM1, TRAPPC8, NCOA3, NALCN, S100PBP, ATP8A2P2, SCART1, GPBP1L1, TECRL, CFL1P1, KANSL1L, NUTM2B, DCUN1D1, ZNF81,
H4C8, TOR1AIP1, ZFYVE16, ANKRD36C, XPOT, FBXO38, KIDINS220, RP11-484L7.2, COP1, BCLAF3, PLEKHM3, GATAD1, BBS9, CLTCL1, SLC44A3, MED13L, DMD, NCKAP1, FBXL5, UBR2, ZNF573, MYNN, IFRD1, ZMAT3, NCOA2
